# VPS50

Organism: Homo sapiens
Source: miEAA, miRTarBase mature

microRNAs (28):
- hsa-miR-93-5p
- hsa-miR-607
- hsa-miR-106a-5p
- hsa-miR-106b-5p
- hsa-miR-20a-5p
- hsa-miR-20b-5p
- hsa-miR-1305
- hsa-miR-548z
- hsa-miR-3613-3p
- hsa-miR-6847-5p
- hsa-miR-17-5p
- hsa-miR-548bb-3p
- hsa-miR-548d-3p
- hsa-miR-519d-3p
- hsa-miR-6755-5p
- hsa-miR-5189-3p
- hsa-miR-197-5p
- hsa-miR-4668-5p
- hsa-miR-335-3p
- hsa-miR-3132
- hsa-miR-548t-5p
- hsa-miR-548ac
- hsa-miR-548h-3p
- hsa-miR-127-5p
- hsa-miR-526b-3p
- hsa-miR-4650-3p
- hsa-miR-548az-5p
- hsa-miR-4257
